# replicative lifespan: decreased (part 2 of 3)

Organism: Saccharomyces cerevisiae S288C
Source: Saccharomyces Genome Database phenotype annotations

The number of divisions that a cell undergoes before dying.

Genes whose perturbation gives this phenotype, continued:
- LAT1 (dihydrolipoyllysine-residue acetyltransferase): null, classical genetics, lifespan is not extended in response to calorie restriction PMID:17200108
- LCB4: null, classical genetics, caloric restriction, required for caloric restriction-triggered life-span extension PMID:18690010
- LCB5: null, systematic mutation set, short-lived mutants, one standard deviation below the mean, were identified using an HTP sequencing- PMID:33790287
- LDB7: null, systematic mutation set, short-lived mutants, one standard deviation below the mean, were identified using an HTP sequencing- PMID:33790287
- LEA1 (U2 snRNP complex subunit LEA1): null, systematic mutation set, short-lived mutants, one standard deviation below the mean, were identified using an HTP sequencing- PMID:33790287
- LHS1 (Hsp70 family chaperone LHS1): null, systematic mutation set, short-lived mutants, one standard deviation below the mean, were identified using an HTP sequencing- PMID:33790287
- LIA1: null, systematic mutation set, short-lived mutants, one standard deviation below the mean, were identified using an HTP sequencing- PMID:33790287
- LMO1: null, systematic mutation set, short-lived mutants, one standard deviation below the mean, were identified using an HTP sequencing- PMID:33790287; null, large-scale survey, one of the top 30 short-lived strains lacking a single nuclear-encoded mitochondrial gene; mean RLS  PMID:37086368
- LOC1: null, systematic mutation set, short-lived mutants, one standard deviation below the mean, were identified using an HTP sequencing- PMID:33790287
- LRP1: null, systematic mutation set, short-lived mutants, one standard deviation below the mean, were identified using an HTP sequencing- PMID:33790287
- LSM4: reduction of function, classical genetics, decreased lifespan relative to the wt control, and an increased failure to enter senescence; effect  PMID:41043393
- LSM6: null, systematic mutation set, short-lived mutants, one standard deviation below the mean, were identified using an HTP sequencing- PMID:33790287
- LSM7: null, systematic mutation set, short-lived mutants, one standard deviation below the mean, were identified using an HTP sequencing- PMID:33790287
- MAK31 (Mak31p): null, systematic mutation set, short-lived mutants, one standard deviation below the mean, were identified using an HTP sequencing- PMID:33790287
- MAP1 (methionine aminopeptidase MAP1): null, classical genetics PMID:20934449
- MCM1: null, heterozygous diploid, moderately short lifespan PMID:26022127
- MDH1: null, classical genetics, glucose carbon source (0.5%), calorie restriction-mediated lifespan extension is smaller than in wild type PMID:18381895
- MDM1: null, classical genetics, caloric restriction by glucose reduction (0.05%), dietary restriction-induced lifespan extension is decreased relative to wt PMID:23837470
- MDM12: null, large-scale survey, one of the top 30 short-lived strains lacking a single nuclear-encoded mitochondrial gene; mean RLS  PMID:37086368
- MDM35 (Mdm35p): null, systematic mutation set, short-lived mutants, one standard deviation below the mean, were identified using an HTP sequencing- PMID:33790287; null, large-scale survey, one of the top 30 short-lived strains lacking a single nuclear-encoded mitochondrial gene; mean RLS  PMID:37086368
- MED2: null, classical genetics, RLS is 16% shorter in the null mutant relative to wt PMID:33045248; null, systematic mutation set, short-lived mutants, one standard deviation below the mean, were identified using an HTP sequencing- PMID:33790287
- MET12: null, systematic mutation set, short-lived mutants, one standard deviation below the mean, were identified using an HTP sequencing- PMID:33790287
- MET18: null, heterozygous diploid PMID:28828388
- MFB1: null, classical genetics, reduction in RLS from 26.7 generations in wt cells to 12.1 generations in the null mutant PMID:26839174; null, systematic mutation set, short-lived mutants, one standard deviation below the mean, were identified using an HTP sequencing- PMID:33790287; null, classical genetics, reduction in RLS from 26.7 ± 7.51 generations in wt cells to 12.1 ± 5.01 generations in the null mut PMID:35281729
- MFT1: null, systematic mutation set, short-lived mutants, one standard deviation below the mean, were identified using an HTP sequencing- PMID:33790287
- MGA2: null, systematic mutation set, short-lived mutants, one standard deviation below the mean, were identified using an HTP sequencing- PMID:33790287
- MGR2: null, systematic mutation set, short-lived mutants, one standard deviation below the mean, were identified using an HTP sequencing- PMID:33790287
- MIC60: null, systematic mutation set, short-lived mutants, one standard deviation below the mean, were identified using an HTP sequencing- PMID:33790287
- MIG1: null, classical genetics PMID:15514051; overexpression, classical genetics PMID:15514051
- MIH1 (putative tyrosine protein phosphatase MIH1): null, systematic mutation set, short-lived mutants, one standard deviation below the mean, were identified using an HTP sequencing- PMID:33790287
- MMM1: null, large-scale survey, one of the top 30 short-lived strains lacking a single nuclear-encoded mitochondrial gene; mean RLS  PMID:37086368
- MMR1 (Mmr1p): null, classical genetics, reduction in RLS from 26.7 generations in wt cells to 17.8 generations in the null mutant PMID:26839174
- MMS1: null, systematic mutation set, short-lived mutants, one standard deviation below the mean, were identified using an HTP sequencing- PMID:33790287
- MMS22 (Mms22p): null, classical genetics, caloric restriction by glucose reduction (0.05%), dietary restriction-induced lifespan extension is decreased relative to wt PMID:23837470
- MMS4: null, systematic mutation set, short-lived mutants, one standard deviation below the mean, were identified using an HTP sequencing- PMID:33790287
- MNN9: null, classical genetics, almost a 4-fold reduction in replicative lifespan PMID:29189912
- MOD5: null, systematic mutation set, short-lived mutants, one standard deviation below the mean, were identified using an HTP sequencing- PMID:33790287
- MOG1: null, systematic mutation set, short-lived mutants, one standard deviation below the mean, were identified using an HTP sequencing- PMID:33790287
- MPD2: null, classical genetics PMID:20934449
- MPT5: null, classical genetics PMID:9150138
- MRC1: null, systematic mutation set, short-lived mutants, one standard deviation below the mean, were identified using an HTP sequencing- PMID:33790287
- MRN1: null, systematic mutation set, short-lived mutants, one standard deviation below the mean, were identified using an HTP sequencing- PMID:33790287
- MRP1: null, large-scale survey, one of the top 30 short-lived strains lacking a single nuclear-encoded mitochondrial gene; mean RLS  PMID:37086368
- MRP10 (mitochondrial 37S ribosomal protein mS37 MRP10): null, large-scale survey, one of the top 30 short-lived strains lacking a single nuclear-encoded mitochondrial gene; mean RLS  PMID:37086368
- MRP7: null, large-scale survey, one of the top 30 short-lived strains lacking a single nuclear-encoded mitochondrial gene; mean RLS  PMID:37086368
- MSH2: null, systematic mutation set, short-lived mutants, one standard deviation below the mean, were identified using an HTP sequencing- PMID:33790287
- MSN2: overexpression, classical genetics, markedly shortened lifespan relative to wt, which can be almost fully restored by deletion of PUT1 PMID:31646149
- MSN5: null, systematic mutation set, short-lived mutants, one standard deviation below the mean, were identified using an HTP sequencing- PMID:33790287
- MSY1: null, systematic mutation set, short-lived mutants, one standard deviation below the mean, were identified using an HTP sequencing- PMID:33790287
- MUP3: null, classical genetics PMID:28495531
- MUS81: null, systematic mutation set, short-lived mutants, one standard deviation below the mean, were identified using an HTP sequencing- PMID:33790287
- MXR1: null, classical genetics, 26% reduction in replicative lifespan PMID:15141092; null, classical genetics PMID:19049972; null, classical genetics, glucose or lactate as carbon source PMID:20799725
- NAR1: null, heterozygous diploid, mean replicative lifespan is 18% shorter than in wt on rich medium PMID:24486555
- NBA1: null, classical genetics, lifespan is significantly shorter than wt cells PMID:25416945
- NCR1: null, systematic mutation set, short-lived mutants, one standard deviation below the mean, were identified using an HTP sequencing- PMID:33790287
- NCS6 (Ncs6p): null, systematic mutation set, short-lived mutants, one standard deviation below the mean, were identified using an HTP sequencing- PMID:33790287
- NDE1: null, classical genetics, caloric restriction by glucose reduction (0.05%), dietary restriction-induced lifespan extension is decreased relative to wt PMID:23837470
- NDI1: null, classical genetics, caloric restriction by glucose reduction (0.05%), dietary restriction-induced lifespan extension is decreased relative to wt PMID:23837470
- NEM1: null, systematic mutation set, short-lived mutants, one standard deviation below the mean, were identified using an HTP sequencing- PMID:33790287
- NGG1: null, classical genetics, glucose-containing media (0.5%), caloric restriction-mediated lifespan extension present in wt cells is absent in the null mutant PMID:32157780
- NIP100 (Nip100p): null, systematic mutation set, short-lived mutants, one standard deviation below the mean, were identified using an HTP sequencing- PMID:33790287
- NMT1: conditional, classical genetics, permissive temperature (24°C), mean lifespan is 14.5 generations as compared to 27.5 in the wild type; cells display typical charac PMID:10921902
- NNR1: null, large-scale survey, one of the top 30 short-lived strains lacking a single nuclear-encoded mitochondrial gene; mean RLS  PMID:37086368
- NPR2: null, systematic mutation set, short-lived mutants, one standard deviation below the mean, were identified using an HTP sequencing- PMID:33790287
- NSI1: null, classical genetics PMID:22362748
- NST1: null, systematic mutation set, short-lived mutants, one standard deviation below the mean, were identified using an HTP sequencing- PMID:33790287
- NUM1: null, large-scale survey, one of the top 30 short-lived strains lacking a single nuclear-encoded mitochondrial gene; mean RLS  PMID:37086368
- NUP170 (Nup170p): null, systematic mutation set, short-lived mutants, one standard deviation below the mean, were identified using an HTP sequencing- PMID:33790287
- NUP60: null, classical genetics PMID:35373738
- NYV1: null, classical genetics, caloric restriction, required for caloric restriction-triggered life-span extension PMID:18690010
- OPI7: null, systematic mutation set, short-lived mutants, one standard deviation below the mean, were identified using an HTP sequencing- PMID:33790287
- ORM2: null, systematic mutation set, short-lived mutants, one standard deviation below the mean, were identified using an HTP sequencing- PMID:33790287
- PAC10: null, systematic mutation set, short-lived mutants, one standard deviation below the mean, were identified using an HTP sequencing- PMID:33790287
- PAM17: null, systematic mutation set, short-lived mutants, one standard deviation below the mean, were identified using an HTP sequencing- PMID:33790287
- PAP2: null, systematic mutation set, short-lived mutants, one standard deviation below the mean, were identified using an HTP sequencing- PMID:33790287
- PAT1: null, classical genetics, replicative lifespan is shortened by ~21% relative to wt; average lifepspan is reduced from 24.4 to  PMID:24358479
- PCK1: null, classical genetics, deficiency shortened the RLS of the null mutant by approximately 16%; restored by deletion of PFK1 PMID:32104690
- PCL5: null, classical genetics, high phosphate (11mM), moderately short lived under high Pi conditions; significantly shorter in pho80 double null PMID:31797348
- PDE2: null, classical genetics PMID:11000115
- PER1: null, systematic mutation set, short-lived mutants, one standard deviation below the mean, were identified using an HTP sequencing- PMID:33790287
- PET117: null, systematic mutation set, short-lived mutants, one standard deviation below the mean, were identified using an HTP sequencing- PMID:33790287
- PEX13 (peroxin PEX13): null, classical genetics, caloric restriction by glucose reduction (0.05%), dietary restriction-induced lifespan extension is decreased relative to wt PMID:23837470
- PEX19: null, classical genetics, caloric restriction by glucose reduction (0.05%), dietary restriction-induced lifespan extension is decreased relative to wt PMID:23837470
- PEX28: null, systematic mutation set, short-lived mutants, one standard deviation below the mean, were identified using an HTP sequencing- PMID:33790287
- PEX3: null, classical genetics PMID:29361529
- PFA4: null, systematic mutation set, short-lived mutants, one standard deviation below the mean, were identified using an HTP sequencing- PMID:33790287
- PFD1 (prefolding complex chaperone subunit): null, systematic mutation set, short-lived mutants, one standard deviation below the mean, were identified using an HTP sequencing- PMID:33790287
- PGD1 (Pgd1p): null, systematic mutation set, short-lived mutants, one standard deviation below the mean, were identified using an HTP sequencing- PMID:33790287
- PHB1: null, classical genetics, strain lacks mitochondrial genome PMID:14739993; null, systematic mutation set, short-lived mutants, one standard deviation below the mean, were identified using an HTP sequencing- PMID:33790287; null, large-scale survey, one of the top 30 short-lived strains lacking a single nuclear-encoded mitochondrial gene; mean RLS  PMID:37086368
- PHB2: null, classical genetics, strain lacks the mitochondrial genome PMID:14739993; null, systematic mutation set, short-lived mutants, one standard deviation below the mean, were identified using an HTP sequencing- PMID:33790287; null, large-scale survey, one of the top 30 short-lived strains lacking a single nuclear-encoded mitochondrial gene; mean RLS  PMID:37086368
- PHD1: null, systematic mutation set, short-lived mutants, one standard deviation below the mean, were identified using an HTP sequencing- PMID:33790287
- PHO23: null, systematic mutation set, short-lived mutants, one standard deviation below the mean, were identified using an HTP sequencing- PMID:33790287
- PHO4: null, classical genetics, low phosphate (0.22mM), slight but significant decrease in lifespan under low Pi conditions PMID:31797348
- PHO8: null, classical genetics, slight reduction in lifespan relative to wt PMID:37574219
- PHO80: null, classical genetics, high phosphate (11mM), drastically shortened lifespan under high Pi conditions; partially suppressed (80% of wt) by PHO4 de PMID:31797348; null, classical genetics, low phosphate (0.22mM), drastically shortened lifespan under low Pi conditions; partially suppressed (70% of wt) by PHO4 del PMID:31797348
- PHO84: null, classical genetics PMID:27474729
- PHO85: null, classical genetics, high phosphate (11mM), drastically shortened lifespan under high Pi conditions; partially suppressed (80% of wt) by PHO4 de PMID:31797348; null, classical genetics, low phosphate (0.22mM), drastically shortened lifespan under low Pi conditions; partially suppressed (70% of wt) by PHO4 del PMID:31797348
- PIM1: null, systematic mutation set, short-lived mutants, one standard deviation below the mean, were identified using an HTP sequencing- PMID:33790287
- PKH2: null, systematic mutation set, short-lived mutants, one standard deviation below the mean, were identified using an HTP sequencing- PMID:33790287
- PMR1: null, classical genetics, severe reduction in mean replicative lifespan of 64% PMID:21712379; null, classical genetics, caloric restriction by glucose reduction (0.05%), dietary restriction-induced lifespan extension is decreased relative to wt PMID:23837470
- PMS1: null, systematic mutation set, short-lived mutants, one standard deviation below the mean, were identified using an HTP sequencing- PMID:33790287
- PMT1: overexpression, classical genetics, mean replicative lifespan decreased by 17% PMID:25936926; null, classical genetics, nitrogen starvation, mean RLS of the null mutant is 17.2 generations, compared to 20.2 generations for wt cells after bei PMID:38258560
- PMT2: null, systematic mutation set, short-lived mutants, one standard deviation below the mean, were identified using an HTP sequencing- PMID:33790287
- PNC1: null, classical genetics, elevated temperature (37°C) PMID:12736687
- POC4: null, systematic mutation set, short-lived mutants, one standard deviation below the mean, were identified using an HTP sequencing- PMID:33790287
- POL1: conditional, classical genetics, permissive temperature (30°C) PMID:12024027
- POL12: unspecified, classical genetics PMID:18840651
- POL32: null, systematic mutation set, short-lived mutants, one standard deviation below the mean, were identified using an HTP sequencing- PMID:33790287
- POR1: null, large-scale survey, one of the top 30 short-lived strains lacking a single nuclear-encoded mitochondrial gene; mean RLS  PMID:37086368
- PPN1: null, classical genetics, shortened lifespan relative to wt PMID:37574219
- PPN2: null, classical genetics, shortened lifespan relative to wt PMID:37574219
- PPX1: null, classical genetics, shortened lifespan relative to wt PMID:37574219
- PPZ1: null, systematic mutation set, short-lived mutants, one standard deviation below the mean, were identified using an HTP sequencing- PMID:33790287; null, classical genetics, reduced replicative lifespan (RLS) relative to wt; assayed by single-cell measurement of RLS using a PMID:38012152
- PRE9: null, classical genetics PMID:21931558; null, systematic mutation set, short-lived mutants, one standard deviation below the mean, were identified using an HTP sequencing- PMID:33790287
- PRO1: null, classical genetics, markedly shortened lifespan relative to wt PMID:31646149
- PRO2 (glutamate-5-semialdehyde dehydrogenase): null, classical genetics, markedly shortened lifespan relative to wt PMID:31646149; null, systematic mutation set, short-lived mutants, one standard deviation below the mean, were identified using an HTP sequencing- PMID:33790287
- PRX1: null, classical genetics PMID:20934449
- PTC1: null, systematic mutation set, short-lived mutants, one standard deviation below the mean, were identified using an HTP sequencing- PMID:33790287
- PTC6: null, classical genetics, caloric restriction by glucose reduction (0.05%), dietary restriction-induced lifespan extension is decreased relative to wt PMID:23837470; null, systematic mutation set, short-lived mutants, one standard deviation below the mean, were identified using an HTP sequencing- PMID:33790287
- PUT3: null, classical genetics, caloric restriction by glucose reduction (0.05%), dietary restriction-induced lifespan extension is decreased relative to wt PMID:23837470
- PXA1: null, systematic mutation set, short-lived mutants, one standard deviation below the mean, were identified using an HTP sequencing- PMID:33790287
- PYC2: null, systematic mutation set, short-lived mutants, one standard deviation below the mean, were identified using an HTP sequencing- PMID:33790287
- QCR7: null, large-scale survey, one of the top 30 short-lived strains lacking a single nuclear-encoded mitochondrial gene; mean RLS  PMID:37086368
- RAD23: null, classical genetics, caloric restriction by glucose reduction (0.05%), dietary restriction-induced lifespan extension is decreased relative to wt PMID:23837470
- RAD27: null, classical genetics, hyperrecombination at the rDNA locus PMID:12024027; null, classical genetics, cells cultured in buffered SC medium with 10% glucose exhibited a shorter reproductive capacity comp PMID:23518504; null, systematic mutation set, short-lived mutants, one standard deviation below the mean, were identified using an HTP sequencing- PMID:33790287
- RAD5 (DNA helicase RAD5): null, systematic mutation set, short-lived mutants, one standard deviation below the mean, were identified using an HTP sequencing- PMID:33790287
- RAD50: null, systematic mutation set PMID:23336757
- RAD51: null, systematic mutation set PMID:23336757
- RAD52: null, systematic mutation set PMID:23336757
- RAD53: null, systematic mutation set PMID:23336757
- RAD55: null, systematic mutation set, short-lived mutants, one standard deviation below the mean, were identified using an HTP sequencing- PMID:33790287
- RAD6: null, classical genetics, caloric restriction by glucose reduction (0.05%), dietary restriction-induced lifespan extension is decreased relative to wt PMID:23837470
- RAP1 (DNA-binding transcription factor RAP1): null, heterozygous diploid, lifespan considerably short relative to wt PMID:26022127
- RAS2: null, classical genetics PMID:8034612; null, classical genetics, strain lacks the mitochondrial genome PMID:14739993; activation, classical genetics PMID:18081742
- RAV1: null, classical genetics PMID:39817304
- RBD2: null, systematic mutation set, short-lived mutants, one standard deviation below the mean, were identified using an HTP sequencing- PMID:33790287
- REB1: null, heterozygous diploid, lifespan considerably short relative to wt PMID:26022127
- REG1: null, systematic mutation set, short-lived mutants, one standard deviation below the mean, were identified using an HTP sequencing- PMID:33790287
- RGA1 (GTPase-activating protein RGA1): null, classical genetics, lifespan is significantly shorter than wt cells PMID:25416945
- RGD1: null, classical genetics, caloric restriction by glucose reduction (0.05%), dietary restriction-induced lifespan extension is decreased relative to wt PMID:23837470
- RHO5: null, systematic mutation set, short-lived mutants, one standard deviation below the mean, were identified using an HTP sequencing- PMID:33790287
- RIF1: null, classical genetics, 40% decrease relative to wild type PMID:9275199
- RIM20: null, systematic mutation set, short-lived mutants, one standard deviation below the mean, were identified using an HTP sequencing- PMID:33790287
- RIM8: null, systematic mutation set, short-lived mutants, one standard deviation below the mean, were identified using an HTP sequencing- PMID:33790287
- RIM9: null, systematic mutation set, short-lived mutants, one standard deviation below the mean, were identified using an HTP sequencing- PMID:33790287
- RLF2 (Rlf2p): null, classical genetics PMID:20832724
- RNR1: null, classical genetics PMID:28495531; reduction of function, classical genetics PMID:28495531
- RNY1: null, systematic mutation set, short-lived mutants, one standard deviation below the mean, were identified using an HTP sequencing- PMID:33790287
- RPB4 (DNA-directed RNA polymerase II subunit RPB4): null, classical genetics, replicative lifespan is shortened by ~20% relative to wt; average lifepspan is reduced from 24.9 to  PMID:24358479
- RPB9: null, classical genetics, replicative lifespan is shortened by ~63% relative to wt; average lifepspan is reduced from 24.9 to  PMID:24358479
- RPL14A: null, systematic mutation set, short-lived mutants, one standard deviation below the mean, were identified using an HTP sequencing- PMID:33790287
- RPL19A: null, systematic mutation set, short-lived mutants, one standard deviation below the mean, were identified using an HTP sequencing- PMID:33790287
- RPL24A: null, systematic mutation set, short-lived mutants, one standard deviation below the mean, were identified using an HTP sequencing- PMID:33790287
- RPL2B: null, systematic mutation set, short-lived mutants, one standard deviation below the mean, were identified using an HTP sequencing- PMID:33790287
- RPL6A: null, classical genetics PMID:18423200
- RPL8A: null, systematic mutation set, short-lived mutants, one standard deviation below the mean, were identified using an HTP sequencing- PMID:33790287
- RPN10: null, systematic mutation set, short-lived mutants, one standard deviation below the mean, were identified using an HTP sequencing- PMID:33790287
- RPN4: null, classical genetics, dietary restriction (reduced glucose concentration; 0.05%) partially rescues the lifespan reduction PMID:21931558; null, classical genetics, shortening to the replicative lifespan based on bud scar number PMID:32861419; null, systematic mutation set, short-lived mutants, one standard deviation below the mean, were identified using an HTP sequencing- PMID:33790287
- RPS17A: null, systematic mutation set, short-lived mutants, one standard deviation below the mean, were identified using an HTP sequencing- PMID:33790287
- RPS21A: null, systematic mutation set, short-lived mutants, one standard deviation below the mean, were identified using an HTP sequencing- PMID:33790287
- RPS4A: null, systematic mutation set, short-lived mutants, one standard deviation below the mean, were identified using an HTP sequencing- PMID:33790287
- RPT1: reduction of function, classical genetics PMID:21931558
- RPT2: reduction of function, classical genetics PMID:21931558
- RPT3: reduction of function, classical genetics PMID:21931558
- RPT5: reduction of function, classical genetics PMID:21931558
- RPT6: reduction of function, classical genetics PMID:21931558
- RRP6: null, systematic mutation set, short-lived mutants, one standard deviation below the mean, were identified using an HTP sequencing- PMID:33790287
- RRT12: null, systematic mutation set, short-lived mutants, one standard deviation below the mean, were identified using an HTP sequencing- PMID:33790287
- RRT2: null, systematic mutation set, short-lived mutants, one standard deviation below the mean, were identified using an HTP sequencing- PMID:33790287
- RSM22: null, systematic mutation set, short-lived mutants, one standard deviation below the mean, were identified using an HTP sequencing- PMID:33790287
- RSR1: null, classical genetics, reduction in RLS from 26.7 ± 7.51 generations in wt cells to 17.15 ± 4.94 generations in the null mu PMID:35281729
- RTC1 (Rtc1p): null, systematic mutation set, short-lived mutants, one standard deviation below the mean, were identified using an HTP sequencing- PMID:33790287
- RTG2: null, classical genetics PMID:15020466; reduction of function, classical genetics PMID:28472157

Child terms with annotated genes: replicative lifespan: decreased (Rotundic acid) (1); replicative lifespan: decreased (celastrol) (1); replicative lifespan: decreased (withaferin A) (1); replicative lifespan: decreased ((-)-epigallocatechin 3-gallate) (2); replicative lifespan: decreased (glucose) (1); replicative lifespan: decreased (nolinospiroside F) (4); replicative lifespan: decreased (glycerol) (2); replicative lifespan: decreased (curcumin) (2)
